cell division site
Rattus norvegicus, Gene Ontology annotations

The eventual plane of cell division (also known as cell cleavage or cytokinesis) in a dividing cell. In Eukaryotes, the cleavage apparatus, composed of septin structures and the actomyosin contractile ring, forms along this plane, and the mitotic, or meiotic, spindle is aligned perpendicular to the division plane. In bacteria, the cell division site is generally located at mid-cell and is the site at which the cytoskeletal structure, the Z-ring, assembles.

Identifier: GO:0032153
Synonyms: cell division plane
Parent terms: is a cellular anatomical structure
Child terms with annotated genes: actomyosin contractile ring (7); cleavage furrow (62); equatorial cell cortex (1)
Aspect: cellular component
Evidence codes: IBA biological aspect of ancestor; IEA electronic annotation; ISO sequence orthology

Genes annotated directly (1):
- Gtf2b (general transcription factor IIB): is active in, IEA; ISO

Genes annotated directly: is active in, IBA (13):
- Septin1 (septin 1)
- Septin10 (septin 10)
- Septin11 (septin 11)
- Septin12 (septin 12)
- Septin14 (septin 14)
- Septin2 (septin 2)
- Septin3 (septin 3)
- Septin4 (septin 4)
- Septin5 (septin 5)
- Septin6 (septin 6)
- Septin7 (septin 7)
- Septin8 (septin 8)
- Septin9 (septin 9)

Further genes annotated to more specific terms (64):
Diaph3 Cit Fsd1 Anln Rab21 Myh10 Stambp Dctn3 Icam2 Lima1 LOC134483166 Psd Rhoc LOC102550225 Rab11fip4 Pkn1 Zfyve19 Nf2 Htr3a Plk4 Rdx Maea Spire2 Pdxp Ect2
Rab11fip3 Mastl Ppp1cc Plekhg6 Spire1 Plcd3 Hmcn2 Wdr73 Rhob Myh2 Ankrd45 Septin7-ps5 Tpm3 Exoc7 Spn Anlnl1 Rhoa Arhgap19 Nme4 Mylk LOC134483113 Arf6 Men1 Psd2 Rtkn
Pkn2 Itgb1 Rhoal1 Myh9 Pitpnm1 Ssh1 Rab11a Svil Hmcn1 Racgap1 Nde1 Pstpip1 Rala Cep55
